Gene list: CHRONIC OBSTRUCTIVE PULMONARY DISEASE OR RESTING HEART RATE (PLEIOTROPY)
Species: Homo sapiens
Database: Enrichr library GWAS Catalog 2025
Set type: genes mapped to variants associated with a trait
Resource: https://www.ebi.ac.uk/gwas

Genes (57):
- BAK1 (BCL2 antagonist/killer 1)
- AGAP5 (ArfGAP with GTPase domain, ankyrin repeat and PH domain 5)
- PHF1 (PHD finger protein 1)
- CASZ1 (castor zinc finger 1)
- PPP1CB (protein phosphatase 1 catalytic subunit beta)
- SYNGAP1 (synaptic Ras GTPase activating protein 1)
- PLAU (plasminogen activator, urokinase)
- TNS1 (tensin 1)
- ADGRV1 (adhesion G protein-coupled receptor V1)
- TBC1D32 (TBC1 domain family member 32)
- CAMK2G (calcium/calmodulin dependent protein kinase II gamma)
- USP3 (ubiquitin specific peptidase 3)
- TRMT61B (tRNA methyltransferase 61B)
- DYNC1H1 (dynein cytoplasmic 1 heavy chain 1)
- NARS2 (asparaginyl-tRNA synthetase 2, mitochondrial)
- LEKR1 (leucine, glutamate and lysine rich 1)
- MLN (motilin)
- NDST2 (N-deacetylase and N-sulfotransferase 2)
- UQCC2 (ubiquinol-cytochrome c reductase complex assembly factor 2)
- GAB2 (GRB2 associated binding protein 2)
- TIPARP (TCDD inducible poly(ADP-ribose) polymerase)
- ZFPM2 (zinc finger protein, FOG family member 2)
- BMP8A (bone morphogenetic protein 8a)
- MOK (MOK protein kinase)
- SPDYA (speedy/RINGO cell cycle regulator family member A)
- IP6K3 (inositol hexakisphosphate kinase 3)
- FBXL22 (F-box and leucine rich repeat protein 22)
- MACF1 (microtubule actin crosslinking factor 1)
- WDR20 (WD repeat domain 20)
- PEX14 (peroxisomal biogenesis factor 14)
- KIFC1 (kinesin family member C1)
- SEC24C (SEC24 homolog C, COPII component)
- HSP90AA1 (heat shock protein 90 alpha family class A member 1)
- USP35 (ubiquitin specific peptidase 35)
- ANAPC10 (anaphase promoting complex subunit 10)
- GATA6 (GATA binding protein 6)
- ZNF839 (zinc finger protein 839)
- HERC1 (HECT and RLD domain containing E3 ubiquitin protein ligase family member 1)
- HMGA2 (high mobility group AT-hook 2)
- HHIP (hedgehog interacting protein)
- STN1 (STN1 subunit of CST complex)
- ZBTB9 (zinc finger and BTB domain containing 9)
- LEMD2 (LEM domain nuclear envelope protein 2)
- ITPR3 (inositol 1,4,5-trisphosphate receptor type 3)
- ZSWIM8 (zinc finger SWIM-type containing 8)
- EEFSEC (eukaryotic elongation factor, selenocysteine-tRNA specific)
- FUT8 (fucosyltransferase 8)
- CHCHD1 (coiled-coil-helix-coiled-coil-helix domain containing 1)
- SEC61A1 (SEC61 translocon subunit alpha 1)
- PLB1 (phospholipase B1)
- CDH11 (cadherin 11)
- CUTA (cutA divalent cation tolerance homolog)
- SYNPO2L (synaptopodin 2 like)
- PABPC4 (poly(A) binding protein cytoplasmic 4)
- SH3PXD2A (SH3 and PX domains 2A)
- RUVBL1 (RuvB like AAA ATPase 1)
- RIN3 (Ras and Rab interactor 3)
